Organism: Arabidopsis thaliana
Source: Gene Ontology annotations
Aspect: biological process
Evidence codes: IMP mutant phenotype

Genes annotated directly (1):
- AS1 (myb-like HTH transcriptional regulator family protein): acts upstream of or within, IMP PMID:11882937

GO term: proximal/distal axis specification
The establishment, maintenance and elaboration of the proximal/distal axis. The proximal/distal axis is defined by a line that runs from main body (proximal end) of an organism outward (distal end).
Identifier: GO:0009946
Synonyms: proximodistal axis specification
Parent terms: is a axis specification; part of proximal/distal pattern formation
